Organism: Macaca mulatta
Source: Gene Ontology annotations
Aspect: molecular function
Evidence codes: IBA biological aspect of ancestor; IEA electronic annotation; ISS sequence or structural similarity

Genes annotated directly (2):
- DCT: enables, IEA; IBA
- MIF (macrophage migration inhibitory factor): enables, IEA; ISS

GO term: dopachrome isomerase activity
Catalysis of the reaction: L-dopachrome = 5,6-dihydroxyindole-2-carboxylate.
Identifier: GO:0004167
Synonyms: dopachrome delta-isomerase activity
Parent terms: is a intramolecular oxidoreductase activity, transposing C=C bonds
